GO term: positive regulation of fibroblast migration
Species: Gallus gallus
Database: Gene Ontology annotations
Description: Any process that increases the rate, frequency or extent of fibroblast cell migration. Fibroblast cell migration is accomplished by extension and retraction of a pseudopodium.
Identifier: GO:0010763
Synonyms: positive regulation of fibroblast cell migration
Parent terms: is a regulation of fibroblast migration; is a positive regulation of cell migration
Regulates: positively regulates fibroblast migration
Aspect: biological process
Evidence codes: IEA electronic annotation

Genes annotated directly: involved in, IEA (6):
- BAG4 (BAG cochaperone 4)
- DDR2 (discoidin domain receptor tyrosine kinase 2)
- DMTN (dematin actin binding protein)
- ITGB1 (integrin subunit beta 1)
- PRKCE (protein kinase C epsilon)
- THBS1 (thrombospondin 1)
